GO term: regulation of cell population proliferation
Species: Bos taurus
Database: Gene Ontology annotations
Description: Any process that modulates the frequency, rate or extent of cell proliferation.
Identifier: GO:0042127
Parent terms: is a regulation of cellular process
Regulates: regulates cell population proliferation
Child terms with annotated genes: positive regulation of cell population proliferation (412); negative regulation of cell population proliferation (258); regulation of mesenchymal cell proliferation (7); regulation of skeletal muscle cell proliferation (8); regulation of osteoblast proliferation (12); regulation of fibroblast proliferation (29); regulation of smooth muscle cell proliferation (52); regulation of epithelial cell proliferation (137); regulation of cardiac muscle cell proliferation (10); regulation of glial cell proliferation (7); regulation of cell proliferation involved in kidney morphogenesis (1); regulation of fat cell proliferation (6); regulation of leukocyte proliferation (113); regulation of hair follicle cell proliferation (1); regulation of cell proliferation in bone marrow (1); regulation of stem cell proliferation (22); regulation of glomerular mesangial cell proliferation (4); regulation of chorionic trophoblast cell proliferation (2); regulation of trophectodermal cell proliferation (2); regulation of germ cell proliferation (1); regulation of cell proliferation involved in heart morphogenesis (4); regulation of neural precursor cell proliferation (23); regulation of myoblast proliferation (7)
Aspect: biological process
Further genes annotated only to more specific terms: 626
Evidence codes: IBA biological aspect of ancestor; IEA electronic annotation; ISS sequence or structural similarity

Genes annotated directly (3):
- TMIGD1 (transmembrane and immunoglobulin domain containing 1): involved in, IEA; ISS
- TGFB2 (transforming growth factor beta 2): involved in, ISS; IBA
- C3H1orf56 (chromosome 3 C1orf56 homolog): involved in, IBA; IEA

Genes annotated directly: involved in, IBA (18):
- ALK (ALK receptor tyrosine kinase)
- BCL6 (BCL6 transcription repressor)
- ECRG4 (ECRG4 augurin precursor)
- GKN2 (gastrokine 2)
- JUN (Jun proto-oncogene, AP-1 transcription factor subunit)
- JUNB (JunB proto-oncogene, AP-1 transcription factor subunit)
- JUND (JunD proto-oncogene, AP-1 transcription factor subunit)
- LOC509961 (gastrokine-3)
- STAT2 (signal transducer and activator of transcription 2)
- STAT3 (signal transducer and activator of transcription 3)
- STAT5A (signal transducer and activator of transcription 5A)
- STAT5B (signal transducer and activator of transcription 5B)
- STAT6 (signal transducer and activator of transcription 6)
- TFAP2A (transcription factor AP-2 alpha)
- TFAP2D (transcription factor AP-2 delta)
- TFAP2E (transcription factor AP-2 epsilon)
- TGFB1 (transforming growth factor beta 1)
- TNFRSF9 (TNF receptor superfamily member 9)

Genes annotated directly: involved in, IEA (42):
- A0A3Q1LKR4
- ADGRG1 (adhesion G protein-coupled receptor G1)
- ARG1 (arginase 1)
- ATG13 (autophagy related 13)
- AVPR1B (arginine vasopressin receptor 1B)
- BIRC6 (baculoviral IAP repeat containing 6)
- BIRC7 (baculoviral IAP repeat containing 7)
- BMPR2 (bone morphogenetic protein receptor type 2)
- CADM4 (cell adhesion molecule 4)
- CCDC88A (coiled-coil domain containing 88A)
- CDK6 (cyclin dependent kinase 6)
- COL18A1 (collagen type XVIII alpha 1 chain)
- DNAJA3 (DnaJ heat shock protein family (Hsp40) member A3)
- DVL2 (dishevelled segment polarity protein 2)
- E1BCL3
- EMILIN1 (elastin microfibril interfacer 1)
- ERBB2 (erb-b2 receptor tyrosine kinase 2)
- HRAS (HRas proto-oncogene, GTPase)
- IER5 (immediate early response 5)
- INHA (inhibin subunit alpha)
- INSM1 (INSM transcriptional repressor 1)
- JUP (junction plakoglobin)
- KIT (KIT proto-oncogene, receptor tyrosine kinase)
- KSR1 (kinase suppressor of ras 1)
- MDM4 (MDM4 regulator of p53)
- NACC1 (nucleus accumbens associated 1)
- NACC2 (NACC family member 2)
- NGFR (nerve growth factor receptor)
- NKX3-1 (NK3 homeobox 1)
- NPM1 (nucleophosmin 1)
- PIAS1 (protein inhibitor of activated STAT 1)
- PID1 (phosphotyrosine interaction domain containing 1)
- S100A11 (S100 calcium binding protein A11)
- SAV1 (salvador family WW domain containing protein 1)
- SHH (sonic hedgehog signaling molecule)
- SIRT1 (sirtuin 1)
- SIX3 (SIX homeobox 3)
- TCFL5 (transcription factor like 5)
- TIAL1 (TIA1 cytotoxic granule associated RNA binding protein like 1)
- TNFAIP3 (TNF alpha induced protein 3)
- TRAPPC14 (trafficking protein particle complex subunit 14)
- TRNP1 (TMF1 regulated nuclear protein 1)

Genes annotated directly: involved in, ISS (8):
RNF126 PF4 FUT6 PIN1 MZB1 CLU CXCL9 GHRL

Genes annotated directly: involved in, ISS; IEA (5):
CIB1 CXCL10 CXCL11 HP1BP3 KCNH1
